GO term: membrane disassembly
Species: Homo sapiens
Database: Gene Ontology annotations
Description: The controlled breakdown of any cell membrane in the context of a normal process such as autophagy.
Identifier: GO:0030397
Synonyms: membrane breakdown; membrane catabolism; membrane degradation
Parent terms: is a cellular component disassembly; is a membrane organization
Child terms with annotated genes: nuclear membrane disassembly (12)
Aspect: biological process
Evidence codes: IEA electronic annotation; ISS sequence or structural similarity

Genes annotated directly (1):
- PLAAT3 (phospholipase A and acyltransferase 3): involved in, ISS; IEA

Further genes annotated to more specific terms (12):
CTDNEP1 AKAP8L PADI4 CDK1 LPIN1 PRKCB PRKCA DCTN1 VRK1 NEK6 ATR PLK1
